Relations of Homo sapiens SCNN1B in curated interaction databases, through Pathway Commons

SCNN1B interacts with ANK3 (HPRD) [PMID 11997395]; AP1M2 (BioGRID) [PMID 16574660]; CNTN1 (HPRD) [PMID 14761957]; COMMD1 (IntAct/BioGRID) [PMID 14645214, 20237237]; COMMD10 (BioGRID) [PMID 29997525]; EPN1 (BioGRID) [PMID 16574660]; HECW1 (BioGRID) [PMID 11244092]; HGS (BioGRID) [PMID 20675381]; ITCH (BioGRID) [PMID 11244092]; KIF14 (BioGRID) [PMID 31586073]; NEDD4 (IntAct/BioGRID/HPRD) [PMID 10642508, 11244092, 11323714, 11359767, 12167593, 19953087 and 2 more]; NEDD4L (IntAct/BioGRID/HPRD) [PMID 11244092, 11802777, 12876068, 15328345, 15814530, 16416336 and 3 more]; NFASC (HPRD) [PMID 11470829]; RAF1 (BioGRID) [PMID 19380724]; SCNN1A (IntAct/BioGRID/HPRD) [PMID 8986818, 21775436, 22526458, 27903760]; SCNN1D (HPRD) [PMID 7499195]; SCNN1G (IntAct/BioGRID/HPRD) [PMID 8986818, 21775436, 22526458]; SERP1 (BioGRID) [PMID 22526458]; SGK1 (BioGRID) [PMID 20237237]; STX1A (BioGRID/HPRD) [PMID 11845306, 14996668]; TSC22D3 (BioGRID) [PMID 19380724]; USP2 (BioGRID) [PMID 18701608]; USP8 (BioGRID) [PMID 23297398]; WWP2 (BioGRID/HPRD) [PMID 11244092, 12167593].
SCNN1B is in a complex with SCNN1A (IntAct/CORUM) [PMID 7499195, 12136275, 14681455, 15821171, 16423824, 21775436 and 1 more]; SCNN1D (IntAct/CORUM) [PMID 12136275, 14681455, 15821171, 16423824, 21775436, 24043776]; SCNN1G (IntAct/CORUM) [PMID 7499195, 12136275, 14681455, 15821171, 16423824, 21775436 and 1 more].